Disease: Coffin-Siris syndrome 12
Species: Rattus norvegicus
Database: Rat Genome Database disease ontology annotations
Description: A Coffin-Siris syndrome characterized by global developmental delay with variably impaired intellectual development, speech and language delay, and behavioral abnormalities, such as autism or hyperactivity that has material basis in heterozygous mutation in the BICRA gene on chromosome 19q13.33.
Identifier: DOID:0112370
Synonyms: BICRA-RELATED CONDITION; CSS12
Parent terms: is a Coffin-Siris syndrome
Evidence codes: ISO sequence orthology

Genes annotated directly (1):
- Bicra (BRD4 interacting chromatin remodeling complex associated protein): ISO from OMIM; ISO from ClinVar PMID:25741868
